TG(24:1(15Z)/18:1(11Z)/24:1(15Z))
Homo sapiens, Harmonizome dataset HMDB Metabolites of Enzymes

Link: http://www.hmdb.ca/metabolites/HMDB52061
Set type: metabolite
Association: protein-metabolite associations by manual literature curation
Measurement: association by literature curation

Genes (34):
CES1, PNPLA4, CETP, PNLIPRP2, PNLIP, LIPC, CPT1A, LPL, CEL, LIPE, P4HB, APOA5, SLC27A1, MTTP, DGAT1, DGAT2, PNPLA3, LIPA, APOA4, APOA1, CD36, MOGAT3, CPT2, APOC3, MOGAT2,
APOE, PLB1, PNLIPRP1, LIPG, MOGAT1, CPT1B, LIPF, APOB, MGLL
